MED10 (Homo sapiens): relations recorded in curated interaction databases

MED10 interacts with ABI2 (IntAct/BioGRID) [PMID 32296183]; ACAD11 (BioGRID) [PMID 24981860]; AFF4 (IntAct) [PMID 15175163]; AIFM1 (BioGRID) [PMID 34079125]; APOA2 (BioGRID) [PMID 24981860]; AR (BioGRID) [PMID 33640491]; ARHGDIG (IntAct/BioGRID) [PMID 32296183]; ATG16L1 (BioGRID) [PMID 30196744]; BIRC5 (IntAct/BioGRID) [PMID 28514442, 33961781]; BRD3 (BioGRID) [PMID 30554943]; BRD4 (BioGRID) [PMID 30554943]; CCAR1 (IntAct) [PMID 15175163]; CCNC (IntAct/DIP/BioGRID) [PMID 10882111, 15175163, 17404243, 24981860, 26186194, 28514442 and 2 more]; CCNH (IntAct) [PMID 33707221]; CDK19 (IntAct/BioGRID) [PMID 15175163, 23602568, 24981860, 26186194, 28514442, 33961781]; CDK7 (IntAct) [PMID 33707221]; CDK8 (IntAct/BioGRID) [PMID 10024883, 10198638, 11867769, 15175163, 15989967, 23602568 and 6 more]; DDX3X (IntAct) [PMID 15175163]; DDX52 (HPRD) [PMID 16169070]; EEF1A1 (IntAct) [PMID 15175163]; EIF4A1 (IntAct) [PMID 15175163]; ELL2 (IntAct) [PMID 15175163]; EPAS1 (BioGRID) [PMID 23275444]; ERCC2 (IntAct) [PMID 33707221]; ERCC3 (IntAct) [PMID 33707221].
MED10 interacts with ESR1 (BioGRID) [PMID 11867769]; ESR2 (BioGRID) [PMID 11867769]; FBXL19 (BioGRID) [PMID 33961781]; FBXW7 (BioGRID) [PMID 23322298, 33961781]; FUCA1 (IntAct/BioGRID) [PMID 32296183]; GTF2A1 (IntAct) [PMID 33707221]; GTF2A2 (IntAct) [PMID 33707221]; GTF2B (IntAct) [PMID 33707221]; GTF2E1 (IntAct) [PMID 33707221]; GTF2E2 (IntAct) [PMID 33707221]; GTF2F1 (IntAct) [PMID 33707221]; GTF2F2 (IntAct) [PMID 33707221]; GTF2H1 (IntAct) [PMID 33707221]; GTF2H2 (IntAct) [PMID 33707221]; GTF2H3 (IntAct) [PMID 33707221]; GTF2H4 (IntAct) [PMID 33707221]; GTF2H5 (IntAct) [PMID 33707221]; H2AC14 (BioGRID) [PMID 35271311]; H2BC21 (BioGRID) [PMID 35271311]; H4C1 (BioGRID) [PMID 30804502]; H4C11 (BioGRID) [PMID 30804502]; H4C12 (BioGRID) [PMID 30804502]; H4C13 (BioGRID) [PMID 30804502]; H4C14 (BioGRID) [PMID 30804502]; H4C15 (BioGRID) [PMID 30804502].
MED10 interacts with H4C16 (BioGRID) [PMID 30804502]; H4C2 (BioGRID) [PMID 30804502]; H4C3 (BioGRID) [PMID 30804502]; H4C4 (BioGRID) [PMID 30804502]; H4C5 (BioGRID) [PMID 30804502]; H4C6 (BioGRID) [PMID 30804502]; H4C8 (BioGRID) [PMID 30804502]; H4C9 (BioGRID) [PMID 30804502]; HDAC6 (IntAct) [PMID 15175163]; HERC2 (BioGRID) [PMID 29511261]; HNF4A (BioGRID) [PMID 12101254]; HNRNPH1 (BioGRID) [PMID 26760575]; HSPA1L (IntAct) [PMID 15175163]; KANSL3 (IntAct) [PMID 15175163]; KDM4B (IntAct) [PMID 16169070]; MED1 (IntAct/BioGRID) [PMID 10882111, 14576168, 14638676, 15175163, 15989967, 24882805 and 4 more]; MED11 (IntAct/BioGRID) [PMID 12584197, 14576168, 14638676, 15175163, 15989967, 22939629 and 6 more]; MED12 (IntAct/DIP/BioGRID) [PMID 10882111, 14576168, 15175163, 15989967, 17404243, 20133760 and 5 more]; MED12L (BioGRID) [PMID 24981860, 33961781]; MED13 (IntAct/BioGRID) [PMID 10882111, 14576168, 15175163, 15989967, 24981860, 26344197 and 3 more]; MED13L (IntAct/BioGRID) [PMID 14576168, 15175163, 24981860, 26344197, 33961781, 35271311]; MED14 (IntAct/BioGRID) [PMID 10882111, 14576168, 15175163, 15989967, 24882805, 24981860 and 4 more]; MED15 (IntAct/BioGRID) [PMID 15175163, 15989967, 24882805, 24981860, 26344197, 33707221 and 1 more]; MED16 (IntAct/BioGRID) [PMID 10882111, 14576168, 15175163, 15989967, 24882805, 24981860 and 4 more]; MED17 (IntAct/DIP/BioGRID) [PMID 10882111, 12149480, 12584197, 14576168, 14638676, 15175163 and 8 more].
MED10 interacts with MED18 (IntAct/BioGRID) [PMID 12584197, 14576168, 14638676, 15175163, 15989967, 20133760 and 6 more]; MED19 (IntAct/BioGRID) [PMID 12584197, 14576168, 14638676, 15175163, 15989967, 21729782 and 7 more]; MED20 (IntAct/DIP/BioGRID) [PMID 10882111, 14576168, 15175163, 15989967, 17404243, 24882805 and 6 more]; MED21 (IntAct/BioGRID) [PMID 10882111, 14576168, 15175163, 24882805, 24981860, 28514442 and 3 more]; MED22 (IntAct/BioGRID) [PMID 12584197, 14576168, 14638676, 15175163, 15989967, 24882805 and 5 more]; MED23 (IntAct/BioGRID) [PMID 14576168, 15175163, 15989967, 24882805, 25281560, 26344197 and 3 more]; MED24 (IntAct/DIP/BioGRID) [PMID 10882111, 14576168, 15175163, 15989967, 17404243, 24882805 and 4 more]; MED25 (IntAct/BioGRID) [PMID 14576168, 15175163, 15989967, 24882805, 33707221, 33961781 and 1 more]; MED26 (IntAct/DIP/BioGRID) [PMID 14576168, 15175163, 17404243, 21729782, 24882805, 24981860 and 2 more]; MED27 (IntAct/BioGRID) [PMID 14576168, 15175163, 15989967, 24882805, 24981860, 26344197 and 3 more]; MED28 (IntAct/BioGRID) [PMID 15175163, 20133760, 24882805, 24981860, 33707221, 33961781 and 1 more]; MED29 (IntAct/BioGRID) [PMID 14576168, 14638676, 15175163, 24882805, 24981860, 26344197 and 3 more]; MED30 (IntAct/BioGRID) [PMID 14576168, 15175163, 15989967, 24882805, 24981860, 33707221 and 2 more]; MED31 (IntAct/BioGRID) [PMID 14576168, 15175163, 15989967, 24882805, 24981860, 33707221 and 2 more]; MED4 (IntAct/BioGRID) [PMID 14576168, 14638676, 15175163, 15989967, 22939629, 24882805 and 6 more]; MED6 (IntAct/BioGRID) [PMID 10993082, 12584197, 14576168, 15175163, 15989967, 22939629 and 6 more]; MED7 (IntAct/BioGRID) [PMID 10882111, 14576168, 15175163, 15989967, 24882805, 24981860 and 5 more]; MED8 (IntAct/BioGRID) [PMID 12149480, 12584197, 14576168, 14638676, 15175163, 15989967 and 6 more]; MED9 (IntAct/BioGRID) [PMID 14638676, 15175163, 24882805, 24981860, 27684187, 33707221 and 2 more]; MNAT1 (IntAct) [PMID 33707221]; MOB4 (IntAct/BioGRID) [PMID 16169070]; MYC (IntAct/BioGRID) [PMID 35140242]; MYZAP (BioGRID) [PMID 24981860]; NAP1L1 (IntAct/BioGRID) [PMID 21900206]; NONO (IntAct) [PMID 15175163].
MED10 interacts with NPM1 (IntAct) [PMID 15175163]; PEBP1 (IntAct/HPRD) [PMID 16169070]; POLR2A (IntAct/BioGRID) [PMID 15175163, 24981860, 26344197, 33707221, 35271311]; POLR2B (IntAct/BioGRID) [PMID 15175163, 24981860, 33707221, 35271311]; POLR2C (IntAct/BioGRID) [PMID 15175163, 24981860, 33707221, 35271311]; POLR2D (IntAct/BioGRID) [PMID 15175163, 24981860, 33707221, 35271311]; POLR2E (IntAct/BioGRID) [PMID 15175163, 24981860, 33707221, 35271311]; POLR2F (IntAct/BioGRID) [PMID 15175163, 24981860, 33707221]; POLR2G (IntAct/BioGRID) [PMID 15175163, 24981860, 33707221]; POLR2H (IntAct/BioGRID) [PMID 15175163, 24981860, 33707221]; POLR2I (IntAct/BioGRID) [PMID 15175163, 24981860, 33707221]; POLR2J (IntAct/BioGRID) [PMID 15175163, 24981860, 33707221]; POLR2K (IntAct/BioGRID) [PMID 15175163, 24981860, 33707221]; POLR2L (IntAct/BioGRID) [PMID 15175163, 24981860, 33707221]; POLR2M (IntAct/BioGRID) [PMID 24981860]; POTEE (BioGRID) [PMID 33961781]; PTBP1 (IntAct) [PMID 15175163]; PTOV1 (BioGRID) [PMID 33961781]; QKI (BioGRID) [PMID 20133760]; RBM39 (IntAct) [PMID 15175163]; RECQL5 (IntAct/BioGRID) [PMID 15175163, 24981860]; RNGTT (BioGRID) [PMID 24981860]; RPAP2 (BioGRID) [PMID 24981860]; RPRD1A (BioGRID) [PMID 24981860]; RPRD1B (BioGRID) [PMID 24981860].
MED10 interacts with RPRD2 (BioGRID) [PMID 24981860]; SCAF4 (BioGRID) [PMID 24981860]; SLC25A13 (HPRD) [PMID 16169070]; SYCE1L (BioGRID) [PMID 32296183]; TARDBP (IntAct) [PMID 15175163]; TBP (IntAct) [PMID 33707221]; TCL1B (IntAct/BioGRID) [PMID 26186194, 28514442, 33961781]; TMLHE (IntAct) [PMID 15175163]; TNIP2 (BioGRID) [PMID 27609421]; TOP2A (BioGRID) [PMID 35271311]; TP53BP1 (IntAct/BioGRID) [PMID 29656893]; TRIM45 (IntAct/BioGRID) [PMID 32296183]; TRIP4 (BioGRID) [PMID 20133760]; TTN (IntAct) [PMID 15175163]; UBB (IntAct/BioGRID) [PMID 15175163, 33961781].
MED10 is in a complex with CCNC (CORUM) [PMID 9734358, 10198638, 10882111, 11867769, 15175163]; CDK19 (CORUM) [PMID 15175163]; CDK8 (CORUM) [PMID 9734358, 10882111, 11867769, 15175163]; EP300 (CORUM) [PMID 11867769]; ESR1 (CORUM) [PMID 11867769]; ESR2 (CORUM) [PMID 11867769]; MED1 (IntAct/CORUM) [PMID 10198638, 10882111, 11867769, 14576168, 14681455, 15175163 and 1 more]; MED11 (IntAct/CORUM) [PMID 14576168, 14681455, 15175163, 35725906]; MED12 (CORUM) [PMID 10198638, 10882111, 11867769, 15175163]; MED13 (CORUM) [PMID 10198638, 10882111, 11867769, 14576168, 15175163]; MED13L (CORUM) [PMID 14576168, 15175163]; MED14 (IntAct/CORUM) [PMID 9734358, 10198638, 10882111, 11867769, 14576168, 14681455 and 2 more]; MED15 (IntAct/CORUM) [PMID 14576168, 14681455, 15175163, 35725906]; MED16 (IntAct/CORUM) [PMID 10198638, 10882111, 11867769, 14576168, 14681455, 15175163 and 1 more]; MED17 (IntAct/CORUM) [PMID 10198638, 10882111, 11867769, 14576168, 14681455, 15175163 and 1 more]; MED18 (IntAct/CORUM) [PMID 14576168, 14681455, 15175163, 35725906]; MED19 (IntAct/CORUM) [PMID 14576168, 14681455, 15175163, 35725906]; MED20 (IntAct/CORUM) [PMID 10882111, 11867769, 14576168, 14681455, 15175163, 35725906]; MED21 (IntAct/CORUM) [PMID 9734358, 10198638, 10882111, 11867769, 14576168, 14681455 and 2 more]; MED22 (IntAct/CORUM) [PMID 14576168, 14681455, 15175163, 35725906]; MED23 (IntAct/CORUM) [PMID 9734358, 11867769, 14576168, 14681455, 15175163, 35725906]; MED24 (IntAct/CORUM) [PMID 10198638, 10882111, 11867769, 14576168, 14681455, 15175163 and 1 more]; MED25 (IntAct/CORUM) [PMID 14576168, 14681455, 15175163, 35725906]; MED26 (IntAct/CORUM) [PMID 14576168, 14681455, 15175163, 35725906]; MED27 (IntAct/CORUM) [PMID 10198638, 10882111, 14576168, 14681455, 15175163, 35725906].
MED10 is in a complex with MED28 (IntAct/CORUM) [PMID 14681455, 15175163, 35725906]; MED29 (IntAct/CORUM) [PMID 14576168, 14681455, 15175163, 35725906]; MED30 (IntAct/CORUM) [PMID 14576168, 14681455, 15175163, 35725906]; MED31 (IntAct/CORUM) [PMID 10198638, 10882111, 14576168, 14681455, 15175163, 35725906]; MED4 (IntAct/CORUM) [PMID 10198638, 14576168, 14681455, 15175163, 35725906]; MED6 (IntAct/CORUM) [PMID 9734358, 10198638, 10882111, 11867769, 14576168, 14681455 and 2 more]; MED7 (IntAct/CORUM) [PMID 10882111, 11867769, 14576168, 14681455, 15175163, 35725906]; MED8 (IntAct/CORUM) [PMID 14576168, 14681455, 15175163, 35725906]; MED9 (IntAct/CORUM) [PMID 14681455, 15175163, 35725906]; NCOA1 (CORUM) [PMID 11867769]; OPA1 (CORUM) [PMID 14576168]; THRA (CORUM) [PMID 10198638]; THRAP3 (CORUM) [PMID 10198638, 10882111].